BI-D1870
Homo sapiens, KEA3, KinomeScan library

Content: kinases bound by a drug in KINOMEscan assays

Kinases bound (164):
DYRK1B, SLK, CSNK1A1L, MELK, STK35, MP2K2, ANKK1, CDK2, TYRO3, MST1, TAOK1, FLT3, KC1G2, CIT, GRK4, BMPR2, CSNK1E, MINK1, CAMKK2, RPS6KA2, IRAK1, CDK9, STK16, PIP4K2B, MET,
GSK3A, NEK9, M3K2, ROCK1, ABL1, KC1G1, SRPK3, ROCK2, RIOK3, ALK, AURKC, GSK3B, MYLK4, RPS6KA5, MAP4K5, EGFR, HIPK3, TTK, CDK16, PTK2B, AMPK, KKCC1, DDR2, KIT, NUAK2,
MAP4K4, RPS6KA6, MLCK, MYLK, CLK3, NUAK1, BLK, NTRK3, RPS6KA1, MP2K4, CDK15, MAP3K20, CILK1, CLK2, TNK1, MAP3K9, DDR1, EPHA6, KPCT, PAK6, RPS6KA4, PGFRB, NEK7, PIK3CG, RET,
RIOK1, STK33, CSNK1D, KPCD1, PLK1, KPCD2, MAP3K4, CDKL3, JAK2, M4K3, PIK3C2G, NEK2, CDK7, GAK, STK3, NTRK1, STK10, HIPK1, CLK4, MP2K3, TEK, CSF1R, EIF2AK4, MARK4, MARK1,
NEK5, STK26, VGFR1, FLT4, JAK3, ULK2, STK24, NEK1, MAP3K3, DYRK1A, MAP3K10, BRSK1, MYLK2, M4K1, JAK1, CDK5, NTRK2, STK17B, AAK1, CDK17, NIM1K, PIK3CB, HIPK2, CSNK1G3, MERTK,
MUSK, PIP5K1A, CDK18, VGFR2, MAP4K2, AURKA, MAP3K19, NEK6, PAK3, STK17A, WEE2, PLK4, CSNK2A2, CAMK1, RPS6KA3, LCK, FGR, MP2K1, PI4KB, FGFR3, MAPK7, TYK2, PLK3, CLK1, MAP3K11,
MAP3K7, SRPK1, DCLK3, BRSK2, AXL, BMP2K, SYK, ULK1, PLK2, AURKB, CDK14, ULK3, TAOK3, TNIK
